# CBX4 (chromobox 4)

Organism: Homo sapiens
Source: TransmiR v3, literature

Repressed microRNAs (1):
- hsa-mir-137: MCF7, Luciferase reporter assay; PMID 29229426
